Organism: Pseudomonas aeruginosa PAO1
Source: Gene Ontology annotations
Aspect: biological process
Evidence codes: IBA biological aspect of ancestor; IEA electronic annotation; ISS sequence or structural similarity

Genes annotated directly (4):
- PA0022 (threonylcarbamoyl-AMP synthase): involved in, IEA; IBA
- PA4948 (hypothetical protein): involved in, IEA; IBA
- PA3685 (hypothetical protein): involved in, IEA; ISS PMID:22378793
- gcp (tRNA N6-adenosine threonylcarbamoyltransferase): involved in, IEA

GO term: tRNA threonylcarbamoyladenosine modification
The attachment of a carbonyl group and a threonine to the amino group of the adenine residue immediately 3' of the anticodon, in tRNAs that decode ANN codons (where N is any base).
Identifier: GO:0002949
Synonyms: t6A biosynthesis; t6A biosynthetic process; t6A tRNA modification; threonylcarbamoyladenosine anabolism; threonylcarbamoyladenosine biosynthesis; threonylcarbamoyladenosine biosynthetic process
Parent terms: is a tRNA modification
